Therapeutic Target Database, clinical trial target

Drugs by highest clinical status
Phase 1/2: IDX-184 (inhibitor)


Target: Hepatitis C virus Non-structural 5 (HCV NS5)
